# E2F Mediated Regulation Of DNA Replication R-HSA-113510

Organism: Homo sapiens
Source: Enrichr library Reactome 2022
Set type: genes taking part in a curated pathway
Resource: https://reactome.org/download-data

Genes (22):
E2F1, ORC3, SLC25A2, TFDP1, ORC4, RB1, ORC6, CDK1, PRIM2, MCM8, SLC25A15, TFDP2, PPP2R1B, PPP2CA, POLA1, PRIM1, PPP2R3B, ORC5, PPP2R1A, PPP2CB, CCNB1, POLA2
